microRNA set: regulation of cytokine-mediated signaling pathway
Species: Mus musculus
Database: miEAA, miRPathDB GO Biological process mature

microRNAs (12):
- mmu-miR-135b-5p
- mmu-miR-34a-5p
- mmu-miR-23a-3p
- mmu-miR-449c-5p
- mmu-miR-532-5p
- mmu-miR-582-5p
- mmu-miR-23b-3p
- mmu-miR-34c-5p
- mmu-miR-135a-5p
- mmu-miR-449a-5p
- mmu-miR-449b
- mmu-miR-511-5p
